# chronic renal failure; diabetes mellitus, insulin-dependent; diabetes mellitus, type 1; diabetic nephropathies; diabetic nephropathy; kidney failure, chronic

Organism: Homo sapiens
Source: Harmonizome dataset GAD Gene-Disease Associations
Set type: disease
Association: gene-disease associations curated from genetic association studies
Measurement: genetic association by data aggregation from genome-wide association and other genetic association studies

disease cluster belonging to disease group unknown (Genetic Association Database)

Genes (15):
- ACE (angiotensin I converting enzyme)
- ADIPOQ (adiponectin, C1Q and collagen domain containing)
- AGT (angiotensinogen)
- AGTR1 (angiotensin II receptor type 1)
- BMP2 (bone morphogenetic protein 2)
- BMP4 (bone morphogenetic protein 4)
- BMP7 (bone morphogenetic protein 7)
- CNDP1 (carnosine dipeptidase 1)
- HLA-DQA1 (major histocompatibility complex, class II, DQ alpha 1)
- HLA-DQB1 (major histocompatibility complex, class II, DQ beta 1)
- HLA-DRB1 (major histocompatibility complex, class II, DR beta 1)
- INS (insulin)
- MCF2L2 (MCF.2 cell line derived transforming sequence-like 2)
- SOD1 (superoxide dismutase 1)
- SOX2 (SRY-box transcription factor 2)
